Relations of Homo sapiens WWC1 in MSigDB transcription factor motif sets, through Pathway Commons

WWC1 has its expression controlled by AR; ATP12A; ESRRA; ETS2; GCM1; IL10; LMO2; MAX; MAZ; MEIS1; MYC; MYOD1; SF1; SP1; TAL1; TCF3; TCF4; TGIF1; ZEB1.